Organism: Homo sapiens
Source: miEAA, GO Annotations indirect mature

microRNAs (557):
hsa-miR-526b-3p, hsa-miR-519b-3p, hsa-miR-589-3p, hsa-miR-6511b-3p, hsa-miR-1253, hsa-miR-3202, hsa-miR-3622b-5p, hsa-miR-19a-3p, hsa-miR-3191-5p, hsa-miR-4477a, hsa-miR-3198, hsa-miR-4632-3p, hsa-miR-214-5p, hsa-let-7i-5p, hsa-miR-6507-5p, hsa-miR-153-3p, hsa-miR-23a-3p, hsa-miR-3065-3p, hsa-miR-525-5p, hsa-miR-216a-5p, hsa-miR-6779-5p, hsa-miR-221-3p, hsa-miR-4709-3p, hsa-miR-3679-3p, hsa-miR-3973,
hsa-miR-4765, hsa-miR-6124, hsa-miR-1909-3p, hsa-miR-23c, hsa-miR-6514-5p, hsa-miR-6754-5p, hsa-miR-516b-5p, hsa-miR-4516, hsa-miR-8055, hsa-miR-519d-3p, hsa-miR-6824-3p, hsa-miR-664b-3p, hsa-miR-519c-3p, hsa-miR-2278, hsa-miR-129-5p, hsa-miR-4793-5p, hsa-miR-190a-3p, hsa-miR-2276-3p, hsa-miR-374a-3p, hsa-miR-603, hsa-miR-381-3p, hsa-miR-514b-3p, hsa-miR-375-3p, hsa-miR-3976, hsa-miR-4270,
hsa-miR-509-3-5p, hsa-miR-7844-5p, hsa-miR-107, hsa-miR-579-3p, hsa-miR-27a-3p, hsa-miR-8082, hsa-miR-362-3p, hsa-miR-3927-5p, hsa-miR-1307-3p, hsa-miR-548t-5p, hsa-miR-5006-3p, hsa-miR-33a-3p, hsa-miR-7158-3p, hsa-miR-133a-5p, hsa-miR-216b-3p, hsa-miR-3124-3p, hsa-miR-6764-3p, hsa-miR-6867-5p, hsa-miR-4287, hsa-miR-22-5p, hsa-miR-4710, hsa-miR-7156-3p, hsa-miR-548aw, hsa-miR-3929, hsa-miR-1288-3p,
hsa-miR-940, hsa-miR-338-3p, hsa-miR-4778-3p, hsa-miR-96-5p, hsa-miR-6832-3p, hsa-miR-548ah-5p, hsa-miR-887-5p, hsa-miR-370-3p, hsa-let-7e-5p, hsa-miR-8066, hsa-miR-148b-3p, hsa-miR-323a-3p, hsa-miR-514a-3p, hsa-miR-4633-3p, hsa-miR-4448, hsa-miR-3913-3p, hsa-miR-320e, hsa-miR-149-3p, hsa-miR-374b-5p, hsa-miR-548n, hsa-miR-3620-3p, hsa-miR-548e-5p, hsa-miR-6134, hsa-miR-557, hsa-miR-4500,
hsa-miR-1301-3p, hsa-miR-3190-3p, hsa-miR-19b-1-5p, hsa-miR-6515-3p, hsa-miR-452-5p, hsa-let-7a-5p, hsa-let-7d-5p, hsa-miR-605-3p, hsa-miR-454-5p, hsa-miR-450b-5p, hsa-miR-4284, hsa-miR-4267, hsa-miR-214-3p, hsa-miR-548c-3p, hsa-miR-3689d, hsa-miR-27b-3p, hsa-miR-5047, hsa-miR-6511a-3p, hsa-miR-4694-3p, hsa-miR-4279, hsa-miR-7162-3p, hsa-miR-509-5p, hsa-miR-548z, hsa-miR-320b, hsa-miR-22-3p,
hsa-miR-6780a-5p, hsa-miR-6830-3p, hsa-miR-372-3p, hsa-miR-6720-5p, hsa-miR-6867-3p, hsa-miR-513a-5p, hsa-miR-6882-3p, hsa-miR-1236-3p, hsa-miR-6894-5p, hsa-miR-4676-3p, hsa-miR-19b-2-5p, hsa-miR-3155a, hsa-miR-1271-3p, hsa-miR-146a-5p, hsa-miR-1-3p, hsa-miR-873-5p, hsa-miR-6085, hsa-miR-548bb-3p, hsa-miR-122-3p, hsa-miR-548q, hsa-miR-148a-3p, hsa-miR-5088-3p, hsa-miR-6132, hsa-miR-4766-5p, hsa-miR-548aj-3p,
hsa-miR-4292, hsa-miR-6808-5p, hsa-miR-629-3p, hsa-miR-1273h-5p, hsa-miR-6768-5p, hsa-miR-3184-5p, hsa-miR-651-3p, hsa-miR-4699-3p, hsa-miR-4743-5p, hsa-miR-6845-5p, hsa-miR-20a-5p, hsa-miR-6878-5p, hsa-miR-7515, hsa-miR-6722-5p, hsa-miR-1913, hsa-miR-17-5p, hsa-miR-6811-3p, hsa-miR-635, hsa-miR-302f, hsa-miR-4499, hsa-miR-10b-3p, hsa-miR-4635, hsa-miR-335-5p, hsa-miR-193a-3p, hsa-miR-4469,
hsa-miR-6849-3p, hsa-miR-320d, hsa-miR-6079, hsa-miR-548aq-3p, hsa-miR-567, hsa-miR-9-5p, hsa-miR-7702, hsa-miR-1289, hsa-miR-548ac, hsa-miR-4754, hsa-miR-1180-3p, hsa-miR-6514-3p, hsa-miR-6083, hsa-miR-146a-3p, hsa-miR-3926, hsa-miR-17-3p, hsa-miR-6813-5p, hsa-miR-6165, hsa-miR-33a-5p, hsa-miR-3617-3p, hsa-miR-5588-3p, hsa-miR-222-5p, hsa-miR-499b-5p, hsa-miR-544b, hsa-miR-6807-5p,
hsa-miR-365a-5p, hsa-miR-140-3p, hsa-miR-548ah-3p, hsa-miR-92a-3p, hsa-miR-580-3p, hsa-miR-548az-5p, hsa-miR-4659a-3p, hsa-miR-153-5p, hsa-miR-6512-3p, hsa-miR-6890-3p, hsa-miR-4482-3p, hsa-miR-548j-3p, hsa-miR-6884-5p, hsa-miR-7849-3p, hsa-miR-3672, hsa-miR-138-2-3p, hsa-miR-4286, hsa-miR-548aj-5p, hsa-miR-6791-5p, hsa-miR-215-5p, hsa-miR-1264, hsa-miR-6874-5p, hsa-miR-4478, hsa-miR-548x-5p, hsa-miR-448,
hsa-miR-4520-3p, hsa-miR-671-5p, hsa-miR-124-3p, hsa-miR-409-3p, hsa-miR-320c, hsa-miR-1468-5p, hsa-miR-507, hsa-miR-4294, hsa-miR-423-5p, hsa-miR-6811-5p, hsa-miR-581, hsa-miR-520a-5p, hsa-miR-6816-5p, hsa-miR-147a, hsa-miR-485-5p, hsa-miR-4732-3p, hsa-miR-665, hsa-miR-2276-5p, hsa-miR-1199-5p, hsa-miR-6878-3p, hsa-miR-6787-5p, hsa-miR-548d-3p, hsa-miR-4753-3p, hsa-miR-519a-3p, hsa-miR-3689b-3p,
hsa-miR-30c-2-3p, hsa-miR-100-3p, hsa-miR-4506, hsa-miR-1250-3p, hsa-miR-892c-5p, hsa-miR-548am-3p, hsa-miR-5197-3p, hsa-miR-3689a-3p, hsa-miR-1304-3p, hsa-miR-125a-5p, hsa-miR-6799-5p, hsa-miR-6862-3p, hsa-miR-20b-5p, hsa-miR-106a-5p, hsa-miR-6834-3p, hsa-miR-223-3p, hsa-miR-361-5p, hsa-miR-4433a-3p, hsa-miR-518c-5p, hsa-let-7f-1-3p, hsa-miR-1281, hsa-miR-4309, hsa-miR-30b-5p, hsa-miR-3196, hsa-miR-5590-3p,
hsa-miR-2114-5p, hsa-miR-4711-3p, hsa-miR-203b-3p, hsa-miR-129-1-3p, hsa-miR-3182, hsa-miR-3180-5p, hsa-miR-4458, hsa-miR-302d-3p, hsa-miR-4304, hsa-miR-2116-5p, hsa-miR-125b-5p, hsa-miR-223-5p, hsa-miR-3646, hsa-miR-4695-3p, hsa-miR-28-5p, hsa-miR-590-3p, hsa-let-7g-5p, hsa-miR-1294, hsa-miR-5681a, hsa-miR-6809-3p, hsa-miR-25-3p, hsa-miR-548g-5p, hsa-miR-192-5p, hsa-miR-4656, hsa-miR-6873-3p,
hsa-miR-504-5p, hsa-miR-595, hsa-miR-30a-5p, hsa-miR-6774-5p, hsa-miR-5196-3p, hsa-miR-1908-5p, hsa-miR-297, hsa-miR-1277-5p, hsa-miR-5696, hsa-miR-660-3p, hsa-miR-138-5p, hsa-miR-145-5p, hsa-miR-19b-3p, hsa-miR-4418, hsa-miR-4672, hsa-miR-6845-3p, hsa-miR-6772-3p, hsa-miR-526b-5p, hsa-miR-4659b-3p, hsa-miR-6499-3p, hsa-miR-548ae-3p, hsa-miR-4490, hsa-miR-1912-3p, hsa-miR-3155b, hsa-miR-6513-3p,
hsa-miR-6833-3p, hsa-miR-520g-3p, hsa-miR-206, hsa-miR-8064, hsa-miR-484, hsa-miR-6892-3p, hsa-miR-548x-3p, hsa-miR-548h-3p, hsa-miR-202-3p, hsa-miR-6731-5p, hsa-let-7b-3p, hsa-miR-7159-3p, hsa-miR-4728-5p, hsa-miR-4289, hsa-miR-642a-5p, hsa-miR-6722-3p, hsa-miR-326, hsa-miR-98-3p, hsa-miR-3941, hsa-miR-4319, hsa-miR-4693-3p, hsa-miR-4755-3p, hsa-miR-18a-3p, hsa-miR-6770-5p, hsa-miR-128-1-5p,
hsa-miR-3714, hsa-miR-203a-3p, hsa-miR-4789-3p, hsa-miR-4685-3p, hsa-miR-670-5p, hsa-miR-4645-3p, hsa-miR-1470, hsa-miR-6887-3p, hsa-let-7a-3p, hsa-miR-769-5p, hsa-miR-6893-3p, hsa-miR-6746-3p, hsa-miR-302b-3p, hsa-miR-1229-3p, hsa-miR-7-5p, hsa-miR-6777-5p, hsa-miR-185-3p, hsa-miR-302d-5p, hsa-miR-4303, hsa-miR-3185, hsa-miR-6762-5p, hsa-miR-892c-3p, hsa-miR-6876-5p, hsa-miR-365b-5p, hsa-miR-6828-5p,
hsa-miR-7977, hsa-miR-186-5p, hsa-miR-103a-3p, hsa-miR-4534, hsa-miR-8085, hsa-miR-4638-5p, hsa-miR-4666a-3p, hsa-miR-1468-3p, hsa-miR-708-5p, hsa-miR-431-5p, hsa-miR-615-3p, hsa-miR-4755-5p, hsa-miR-3179, hsa-miR-766-3p, hsa-miR-204-5p, hsa-miR-33b-5p, hsa-miR-4268, hsa-miR-4768-5p, hsa-miR-6511b-5p, hsa-miR-5583-5p, hsa-miR-4772-3p, hsa-miR-5011-5p, hsa-miR-197-3p, hsa-miR-19a-5p, hsa-miR-7113-3p,
hsa-miR-8068, hsa-miR-23b-3p, hsa-miR-6883-5p, hsa-miR-361-3p, hsa-miR-7160-5p, hsa-miR-664a-3p, hsa-miR-6500-5p, hsa-miR-16-5p, hsa-miR-338-5p, hsa-miR-7110-3p, hsa-miR-26a-5p, hsa-miR-3689c, hsa-miR-6716-5p, hsa-miR-144-3p, hsa-miR-6507-3p, hsa-miR-93-5p, hsa-miR-218-5p, hsa-miR-128-2-5p, hsa-miR-330-5p, hsa-miR-4760-3p, hsa-miR-4747-5p, hsa-miR-3180, hsa-miR-1911-5p, hsa-miR-146b-5p, hsa-miR-152-3p,
hsa-miR-3529-3p, hsa-miR-4487, hsa-miR-4643, hsa-miR-302b-5p, hsa-miR-877-3p, hsa-miR-6787-3p, hsa-miR-4282, hsa-miR-5693, hsa-miR-4682, hsa-miR-142-5p, hsa-miR-1225-5p, hsa-miR-106b-5p, hsa-miR-193b-3p, hsa-miR-4429, hsa-miR-410-3p, hsa-miR-4779, hsa-miR-4722-5p, hsa-miR-5703, hsa-miR-6851-5p, hsa-miR-7854-3p, hsa-miR-577, hsa-miR-496, hsa-miR-3139, hsa-miR-1292-3p, hsa-miR-2052,
hsa-miR-3129-3p, hsa-miR-5196-5p, hsa-miR-300, hsa-miR-6888-5p, hsa-miR-383-3p, hsa-miR-181a-5p, hsa-miR-4307, hsa-miR-628-5p, hsa-miR-744-5p, hsa-miR-4786-5p, hsa-miR-126-5p, hsa-miR-6741-3p, hsa-miR-4301, hsa-miR-4781-3p, hsa-miR-324-3p, hsa-miR-4714-3p, hsa-miR-4441, hsa-miR-92b-5p, hsa-miR-4476, hsa-miR-6771-3p, hsa-miR-211-5p, hsa-miR-6760-5p, hsa-miR-4724-5p, hsa-miR-550a-5p, hsa-miR-6749-3p,
hsa-let-7b-5p, hsa-miR-2053, hsa-miR-593-3p, hsa-miR-5003-5p, hsa-miR-30b-3p, hsa-miR-320a-3p, hsa-miR-550a-3-5p, hsa-miR-548an, hsa-miR-8485, hsa-miR-6812-3p, hsa-miR-1914-5p, hsa-miR-3925-3p, hsa-miR-515-5p, hsa-miR-3199, hsa-let-7f-5p, hsa-miR-4433b-3p, hsa-let-7c-5p, hsa-miR-6836-5p, hsa-miR-663a, hsa-miR-8052, hsa-miR-1471, hsa-miR-1247-3p, hsa-miR-6852-5p, hsa-miR-656-3p, hsa-miR-3180-3p,
hsa-miR-3662, hsa-miR-3145-3p, hsa-miR-4706, hsa-miR-1278, hsa-miR-4313, hsa-miR-6788-5p, hsa-miR-345-3p, hsa-miR-324-5p, hsa-miR-129-2-3p, hsa-miR-30c-5p, hsa-miR-5695, hsa-miR-4524b-3p, hsa-miR-3154, hsa-miR-329-3p, hsa-miR-6817-3p, hsa-miR-4796-3p, hsa-miR-4255, hsa-miR-466, hsa-miR-8071, hsa-miR-520h, hsa-miR-7106-5p, hsa-miR-519e-5p, hsa-miR-4749-5p, hsa-miR-7108-3p, hsa-miR-3680-3p,
hsa-miR-21-5p, hsa-miR-6784-3p, hsa-miR-6889-5p, hsa-miR-4446-5p, hsa-miR-6893-5p, hsa-miR-1227-5p, hsa-miR-6516-5p, hsa-miR-6818-5p, hsa-miR-222-3p, hsa-miR-4434, hsa-miR-30d-5p, hsa-miR-6077, hsa-miR-548f-5p, hsa-miR-6752-3p, hsa-miR-128-3p, hsa-miR-3937, hsa-miR-6864-3p, hsa-miR-130a-5p, hsa-miR-30c-1-3p, hsa-miR-3609, hsa-miR-4667-3p, hsa-miR-4496, hsa-miR-6751-3p, hsa-miR-7847-3p, hsa-miR-6785-5p,
hsa-miR-98-5p, hsa-miR-3138, hsa-miR-6736-3p, hsa-miR-5088-5p, hsa-miR-1295b-5p, hsa-miR-8077, hsa-miR-30e-5p

microRNA set: neural crest cell migration (GO:0001755)
